Organism: Danio rerio
Source: Gene Ontology annotations
Aspect: molecular function
Evidence codes: IEA electronic annotation

Genes annotated directly (1):
- cratb: enables, IEA

Further genes annotated to more specific terms (7):
casd1, chata, chatb, gnpat, gnpat2, lpcat1, lpcat2

GO term: O-acetyltransferase activity
Catalysis of the transfer of an acetyl group to an oxygen atom on the acceptor molecule.
Identifier: GO:0016413
Parent terms: is a acetyltransferase activity
Child terms with annotated genes: carnitine O-acetyltransferase activity (1); choline O-acetyltransferase activity (2); glycerone-phosphate O-acyltransferase activity (2); N-acetylneuraminate 9-O-acetyltransferase activity (1); 1-alkylglycerophosphocholine O-acetyltransferase activity (2)
